positive regulation of meiotic nuclear division
Caenorhabditis elegans, Gene Ontology annotations

Any process that activates or increases the frequency, rate or extent of meiosis.

Identifier: GO:0045836
Synonyms: positive regulation of meiosis; up regulation of meiosis; up-regulation of meiosis; upregulation of meiosis
Parent terms: is a regulation of meiotic nuclear division; is a positive regulation of meiotic cell cycle; is a positive regulation of nuclear division; is a positive regulation of cell cycle process
Regulates: positively regulates meiotic nuclear division
Child terms with annotated genes: positive regulation of reciprocal meiotic recombination (3); positive regulation of meiosis I (4)
Aspect: biological process
Evidence codes: IGI genetic interaction; IMP mutant phenotype

Genes annotated directly (3):
- atz-1 (Protein atz-1): involved in, IMP PMID:28696027
- cdk-1 (Cyclin-dependent kinase 1): involved in, IMP PMID:16421191
- gld-3 (Defective in germ line development protein 3): involved in, IGI with gld-1 PMID:15454534; IGI with gld-1, gld-2 PMID:15454534; IGI with nos-3 PMID:15454534; IMP PMID:15454534

Further genes annotated to more specific terms (6):
- atx-2 (Ataxin-2 homolog;Sm domain-containing protein)
- gld-2 (Poly(A) RNA polymerase gld-2;polynucleotide adenylyltransferase)
- nmad-1 (DNA N6-methyl adenine demethylase)
- rmh-1 (RecQ-mediated genome instability protein 1 homolog)
- rmif-2 (RecQ-mediated genome instability protein 2 homolog)
- syp-2 (Biogenesis of lysosome-related organelles complex 1 subunit 1)
